Set: Frequent Falls
Species: Homo sapiens
Database: Harmonizome dataset DisGeNET Gene-Phenotype Associations
Link: https://www.disgenet.org/browser/0/1/0/C0850703
Set type: phenotype
Association: gene-phenotype associations curated from genetic association studies
Measurement: genetic association by data aggregation from genome-wide association and other genetic association studies

Genes (92):
SGCA, CDK13, SCYL1, COL6A2, COLQ, PLEC, NUP62, DNAJC13, GIGYF2, MFN2, DPAGT1, FHL1, MRE11, C19orf12, PMP2, MT-ATP6, TTN, PANK2, POLG2, FIG4, VPS13D, GBA1, POLG, HADHB, GDAP2,
COL6A3, SCO2, SNCA, TPM2, ALG14, GFPT1, KIF1C, NEB, SDHD, PDE10A, NOL3, ADAR, HINT1, COL6A1, PYROXD1, GRM1, SDHAF1, GLRA1, HSPB8, SLC25A1, ATP2B3, LAMB2, LRRK2, CRPPA, DAB1,
FA2H, NEFH, DMD, ARHGEF2, EIF4G1, COQ2, SDHA, RRM2B, CHP1, PSAP, TPM3, TAF1, SDHB, DYNC1H1, VPS35, CWF19L1, PIK3R5, STIM1, MYPN, SLC25A4, ATP6AP2, ACTA1, MTPAP, COL12A1, POMT1,
GPHN, GMPPB, ALG2, PRNP, TWNK, FKTN, B4GALNT1, ASAH1, SGCG, FKRP, VCP, ATL1, ARSA, GJB1, ADSS1, HADHA, MAPT
